Frasier syndrome
Rattus norvegicus, Alliance of Genome Resources disease annotations

A syndrome that is characterized by gonadal dysgenesis, streak gonads, progressive focal segmental glomerulonephropathy and the development of urogenital cancers that is the result of mutation in the WT1 gene.

Identifier: DOID:0050438
Parent terms: is a autosomal dominant disease; is a syndrome; is a end stage renal disease; is a 46, XY Disorders of Sex Development
Evidence codes: IEA electronic annotation

Associated genes (1):
- Wt1 (WT1 transcription factor): implicated via orthology, IEA based on WT1 (Hsa)
